CBX1 (chromobox 1) (part 4 of 4)
Homo sapiens, TFLink, small- and large-scale evidence

Targets, continued:
MAT2B, FXYD3, CEP104, SF3B5, SPATS2, STIM1, MALSU1, P2RX1, KCTD21, EPS8L1, NEIL2, DENND5A, KCTD16, GK, ERCC8, NSMCE4A, CCDC9B, AMOT, MND1, ABCB9, SP5, SNRPA, RWDD2A, SEMA4F, ASCL2,
TJP2, AFF4, SRSF9, DIAPH2, DBR1, SLC25A26, ACP5, CHIT1, ASB4, STX2, KANSL3, ISL2, COX11, ARGLU1, ZFP91-CNTF, USP54, RAB40B, PCDHB2, KIFC3, ISM1, RSPH1, TPP2, SLC35F5, KLF6, FOXJ3,
CMTR2, UTP4, PRELID1, HS3ST5, TAF3, BAMBI, VDAC2, HELQ, FBH1, FOXP2, TBC1D20, DPAGT1, XPNPEP3, AGPAT2, RETREG2, FOXO3, LCP1, DGCR6L, CD33, ZMYND11, C10orf53, FAM8A1, HMG20A, DIDO1, IKZF2,
CISD3, DMAC2L, RRP1B, HIP1R, HSD17B1, DTYMK, ZNF827, ZNF202, ATAD5, FAM161B, BCLAF1, GLI4, GLIPR1L1, NFYC, CCNE1, NFYA, SELENOF, GLRX5, ZNF486, PLEKHH1, PLEKHA2, ATP5MC1, ALS2, DNAAF4, SNAI1,
PTDSS1, SERPINA6, ST7, ANO8, NLRX1, CLOCK, HGD, ZNF253, TMEM82, UGT2A3, A2M, ASCC1, ENTREP3, ARHGEF7, RAB17, CNOT8, INAFM2, COXFA4L3, MSRB1, PEDS1, AP2B1, SETD1B, HSPE1-MOB4, MAP3K9, ZNF862,
ASB3, ALDH4A1, RPL27A, ALG2, CNOT10, IK, NOL12, ZNF611, ATP5PF, ETV5, STX8, QRICH1, GIT2, DUSP14, TSC22D3, HDGF, ZNF888, SMYD2, ZNF35, VILL, PSTPIP2, AKAP3, HROB, TEX19, SMARCC1,
EPB41L4B, BCL2, SGK3, ARHGAP26, GGT7, DNLZ, PTPN13, TIAL1, GHR, ABCB10, GPC3, HNRNPK, KDM5A, STK32B, STK17A, ARL4D, YWHAB, RMI1, TMEM175, LDLRAD1, IL4R, CD248, FAM78A, UCK2, HIC1,
ZNF799, EMC3, FAT2, COL16A1, TBX1, TMEM14A, PAPOLA, CDC73, RMDN3, LONP2, C4orf51, PRELID3B, CTSC, NOC4L, F2, KPNB1, TMEM169, PODNL1, CCNYL1, SUCLG2, ATP5MF, TASOR, BOP1, MEPCE, TMEM167A,
GNAS, MICALL2, RNF5, LOC102723971, SLFN5, BMP8B, QPCTL, SET, PGK1, ARL8B, KREMEN1, TEAD4, SLF1, PRRG2, RUNX3, IFI6, TPRG1, MRPL20, RNF180, RIPK1, ABCC10, RUSF1, SPTBN1, PAN2, RNF225,
ART4, DNTTIP1, MRPL17, HEXIM2, TCP1, HBS1L, MBOAT2, NAA60, EMC8, ZNF579, ZBTB33, RHBDD1, AK2, DDX10, PLPP1, CALCR, RING1, WRN, RNF146, PLXNA2, SLC3A2, PIEZO1, RASAL1, B3GAT3, SRSF4,
PPM1J, RASD1, UBN2, CCDC171, HIBADH, SDF4, KLHL12, CDCA7, PHAF1, HCST, COX6A1, NBPF26, ZFP30, LCN8, ZDHHC16, GINS1, CEP83, VMA12, ZNF132, PDCD5, BRI3, EEA1, RFK, ERRFI1, KIF2A,
ATP6V0A2, TEC, SMARCD2, TXNL4A, BORCS7, ANKMY1, ZNF770, CYP2E1, B3GALT4, OPA1, PLRG1, C19orf25, GSC, CIAPIN1, R3HCC1L, TMEM18, EIF4EBP3, VPS26B, UROS, IL5, ST3GAL1, MPIG6B, KDM3A, INPP5F, ZCCHC10,
CCDC102B, RPEL1, TMEM43, FASTKD3, AACS, PTGFRN, PPARGC1B, ANGPTL8, TAS1R1, VPS13D, GMPS, FDX2, GMFB, COMMD7, ZNF396, PGPEP1, GLS2, SIRT4, RITA1, BCL10, RAB11FIP5, GPSM3, CRTAP, MAGOH, TTC32,
SCGB2B2, TBC1D32, NT5M, PABPC4L, TMPRSS3, TUBB, PRDM10, MED16, CYCS, ZFYVE28, ACBD4, NDUFB10, SEC11A, BNIP3, FAU, FGF17, EXOSC2, CRELD2, SERPINE1, COX20, UBE2R2, SLC66A2, CFL1, SNAP29, ARRDC4,
MZT1, GSK3A, DDX24, CISH, SEC24C, ANGPTL6, PACC1, GARNL3, TOR1AIP1, BCAR3, HSD17B12, MYH9, VPS11, N4BP1, BCAT2, HARS1, MYB, UBA5, ATXN7L2, NLGN1, RPL28, PFAS, ACBD7, CCDC166, ARG1,
PIGU, MR1, MTPN, PI4K2A, NUPR1, EEIG1, MFNG, FAM151B, MYO9A, ZNF852, SETD9, PTAR1, PCLO, ZDHHC5, FZD7, HLCS, FAM131A, CDC16, PSMC4, ZNF24, GRM2, GPLD1, TAMM41, NKAIN4, NRG4,
LONP1, MPZL3, EIF3H, ZWINT, SRP19, INTS14, PGP, RNH1, EPHB1, SAMD15, NUP62, RPH3AL, KIF21A, RPL10, LARP7, DNAJC8, SLC16A1, DYRK4, NCR3LG1, SNAP47, SNX29, HSP90AA1, PRNP, SCML1, DMKN,
TFF1, TELO2, LST1, TPGS1, RPA1, MUC21, TAB2, MKRN3, MARVELD2, ARAF, RPS6KA5, SOWAHB, ZNF235, NIP7, CARF, H2BC11, STN1, RHEBL1, MC1R, CLBA1, PBX3, SCAI, FMNL3, MC3R, HIVEP2,
SLC7A6OS, SDR42E1, WNT7B, SLBP, MTMR1, IPO9, C18orf32, KCMF1, MOV10L1, MFN1, NMD3, HINFP, TBC1D25, RNF19A, CHAC2, SAMD11, CCDC138, RILP, RPAIN, DZANK1, MCM6, ZBTB11, ZCCHC2, SLC29A2, MIOS,
CIRSR, CLCN5, CCDC122, ZNF543, GAB2, SF3A3, FNDC8, GTF3C6, SSH1, UBN1, LRRC42, PPP1R15A, SLC67A2, ELAC2, PGRMC1, CANT1, MARS1, FAM174C, FANCG, NT5C, POGK, ATP8A1, AHNAK, TNKS, OPRM1,
LYST, MCCC2, SRRM1, RESP18, HSPB8, RPLP0, HSPA1B, NRIP3, DNM2, ALPL, CCNL2, SDHB, NOL6, FOXD1, SELENON, RAD21, RBM15B, RPL19, ZNF426, ATP8B2, STRN4, RADIL, MEAF6, RNF19B, NUS1,
NDUFAF3, TMEM170A, RWDD2B, NGEF, XYLB, PAQR7, LRRC41, PPIP5K2, NR1H2, ZBTB44, BARHL1, COX7B, CLTC, PHTF1, GSTA4, CPNE5, LENG1, ZNF334, MC4R, COMP, OGFOD2, METTL14, PKP2, KIF16B, MAPK1,
GCA, ANXA5, MRPL33, TMBIM4, MUCL3, KCNS2, ZNF568, CNOT12, CDIP1, BLOC1S5, TSLIG2, MAN1B1, NHERF2, ZFYVE27, GABRB3, HSBP1L1, RYBP, ING5, SESTD1, BRD10, METRN, TRAPPC5, TJP3, TTF2, PPP1R16A,
ODAD4, ARFGEF2, RAVER2, JADE1, ABHD18, SLC39A7, SLC25A42, METTL13, NOTCH1, GCLC, ITGA7, DHX30, SLAIN2, NAA11, ADNP2, RNF31, PANK1, SPSB1, ACADVL, CNTNAP5, UBXN6, SLC71A3P, OSGEPL1, MPG, ANKRD11,
PTK2, FARP2, FAM124A, PDZK1IP1, FKBP4, MCM7, BRSK2, DNAH14, C6orf62, GNAI3, CIMIP6, SRP14, MAML2, PAGR1, CIAO1, SMIM8, SLURP1, SLC7A9, BUB1B, NOS1AP, CACFD1, NRDE2, SPAG8, ZNF687, ANKRD46,
EPS15, ACTMAP, KLHDC3, NCCRP1, CDC14B, SZT2, CFAP298-TCP10L, TGFBR1, GLT8D2, RAB29, STARD9, GCNT1, ZBTB4, NFKB1, AMD1, ERI2, TMPPE, MMAA, AGFG2, TRIB2, C11orf96, RALA, STX4, ATF4, DHX29,
IPO13, IGLV9-49, NUP155, HDAC4, BCL2L2, PDK1, ZFYVE1, CCDC177, FAM20C, PHKG1, LIPT2, C6orf120, ZNF525, KPNA5, CRY1, TRAIP, CLN5, FADD, TMEM238, PPA2, FNBP1L, NOLC1, PDZK1, ZDHHC3, CDH15,
MLXIP, FN1, DAB2IP, C3, UHRF2, FRS3, ETV6, IQSEC1, VPS39, TAF1C, SH3YL1, ZNF165, TCF7L1, CT62, MOB1B, SLC4A2, SKP1, FCF1, UQCC6, PTPN9, NCAPH, SEPTIN5, SMARCE1, HNF4G, RAB11FIP3,
CIBAR2, MEF2B, DENND4A, MTFR2, EPS8, PRRC2B, TAF9B, ENHO, MAP3K2, AP4E1, PFDN4, N4BP3, MMGT1, TICAM2, TRAPPC6B, TJAP1, FAM53C, LSM8, VAX2, SMC5, TSPAN17, ACACB, ZNF26, ZNF107, LYSMD2,
ZNF814, LEMD1, C2CD4A, LRRC32, ISG20, DCTN2, ZER1, UST, SRSF1, ARPC4-TTLL3, ZNF292, ZDHHC8, TMED5, MYOM3, MTARC1, AASS, DIPK1B, FXR2, DHRS12, TMEM254, MAPDA, SGTA, TRAK2, POMT1, SNAI3,
SMG6, CCND3, UBE2G1, CCDC134, COLGALT1, GRHL1, RELL1, SYCP2, DCAF4L2, DSCAM, ROR2, CD164, SACK1D, ARL13B, CCDC7, POLA2, GLCCI1, CACNA1F, POU2AF3, TULP3, USP6NL, GTF3A, PTPRH, KDM6A, PNKP,
BACH2, CCDC71L, ARHGEF15, PFDN1, ACHE, NCAPH2, ZNF41, EIF4B, OMP, ACTN4, SLC31A1, TDRD7, HNF4A, DPF2, RPA3, TMC4, LHPP, CDK6, POLR1E, NMT1, ELL3, GPBP1L1, ZNF283, GNA13, NDUFAF6,
ORC5, NECAB3, PRXL2C, DHODH, ENPP5, ADSL, DENND4C, RILPL2, PCDH17, MROH1, DFFA, NID1, MLLT6, SYDE2, SDHD, KDSR, APOM, SPDYC, PARD3B, POLR3GL, TRIM24, CD63, FERRY3, C11orf65, PNKD,
UTS2B, MTERF1, AIDA, ZNF724, GGPS1, RNF114, WDR4, PLXNA1, DCTN5, DPM1, ST3GAL5, SNAI2, WNT11, TNIP1, PYGL, VPS28, DISC1, ZFAND2B, TMEM144, PASK, HADHB, HOOK2, ZSWIM8, ARL6IP5, DDX39A,
TNFRSF1A, KLHL23, NFATC1, LAMP2, DCAKD, ARMC5, RFXAP, COL4A6, YIPF2, TAF5, CPS1, OR51B5, GOLGA4, MED15, GOPC, CPSF2, HPCAL1, RASGEF1C, ELOVL1, TMEM214, KCNQ4, CINP, ATP6V1B1, POMGNT2, CCDC121,
HSP90AB1, ZNF713, CRLF2, P2RY1, PARP16, TCAIM, CFAP70, TOMM20, NME3, ERAP1, AK3, MRPL21, PAX9, SLC25A4, TNFAIP3, PGF, SNRPC, IRS2, RPS16, PSMD5, ZNF34, MTMR3, TUBA4A, IL1RAP, NDOR1,
ADPRS, CPLANE2, SNX4, NR2C2, CTSB, TTL, UBE2H, DEPDC4, SULT1A1, MYBL2, STYK1, KIF23, MCOLN2, GLS, STX6, PDE4A, ZNF587B, KCTD11, TDRP, APEX1, HSPA14, DAPK1, ZNF653, MAN1A2, ADO,
TEDC2, DNAJC19, VPS35, LRRC40, ZNF418, NUDT21, ATP2A3, ZNF616, ANKRD23, YPEL5, DEPTOR, SPATA1, PRKCSH, PACSIN2, MAGEE1, NDUFV3, EIF2S2, ZNF766, PIP4K2B, DERPC, FBXL16, RAB22A, FAM193A, SOCS4, C15orf61,
CPNE7, SMIM14, GTF3C2, LPIN2, F7, NSD3, ZNF518A, ZFTA, NECTIN4, KDM2A, TPM4, GPN2, SPMIP5, AK9, RABGGTA, PURG, ABCC4, MID1IP1, BNIP2, CROT, KRT19, MBD4, SHB, BSDC1, EPO,
NEIL3, THOC7, LSM4, PHYKPL, CYGB, PAAF1, ZCCHC8, FGF11, SMAD2, PTPN21, ADNP, DYNLT1, RANBP1, SAMD10, ZMYM5, MRPL40, LURAP1L, GAL3ST1, RANBP10, SLC26A5, MTRF1, YIF1A, RPS26, TBC1D24, GIPC3,
MLPH, RAB21, NDFIP1, YBX3, DYRK1B, CAMKK2, DSTYK, PIGK, LRRC34, FA2H, VGF, F2RL1, WRAP53, USP34, ZNF740, DLEU1, TM6SF1, MIF4GD, PISD, ATXN7L3, C19orf44, CDKL5, LRFN4, PRMT7, ECD,
NUP85, OGG1, PTPN6, ATXN7L1, SREBF1, CCDC93, GOLIM4, DYRK3, ADAT3, ARF5, STX10, RALGAPB, FAAP20, IL17RB, SNRNP40, SOD1, AFG2A, HMCN1, GNAZ, ARF6, SLC17A5, NPC1, TUSC1, ERV3-1, ZNF625-ZNF20,
MDC1, RPS18, GALK1, CPED1, ZNF432, GPR108, KCNK2, INPP5E, GOLGA8A, RFC3, DEF6, ZNF121, ASB7, PIMREG, MED17, NUP43, EPOR, COTL1, TMEM127, CORO1A, BLTP1, NSUN6, INPP5K, TSNAX, CEP192,
ACP2, PRKCA, C4orf46, GIPC2, DDX21, TDRKH, TECPR2, HNRNPC, AQP11, EIF2AK2, CIT, CCT5, EDEM1, PABPC1L, ABTB2, KPNA1, PSMA3, DIMT1, CACNB3, RNF113A, SCRN3, TUSC3, NUDT5, S1PR2, HEATR6,
C5orf15, CYBRD1, SPATA33, TMEM151A, TAF1, SLC26A2, MUTYH, RIGI, SPAG17, RAE1, HELB, SAE1, ABHD1, TBC1D4, UXT, OAZ2, PEX11B, IQCM, MAPK11, TNFSF12, EMD, UNC50, PKP4, ATRX, FAM168A,
TAP1, AKR1C1, CYBC1, PGLYRP3, C18orf21, EEF1AKMT1, EBF2, NAE1, BRAF, CTXN1, MYOM1, BBS1, ANXA6, CIB3, CES2, KMT5C, CILK1, AVL9, FAM43B, UQCRQ, RFWD3, ARHGAP4, USP11, ARFRP1, MTHFD2,
ANKLE2, ETF1, ATP5MC3, GUCA2A, SCN4B, WNT10A, TAF1B, MRPL39, TXNRD1, TLCD3B, PLA2G15, UNC93B1, CIART, FAM234B, DEAF1, FIS1, PTGES, GRK5, ZNF341, CRLS1, PPIC, RASA2, SUCO, CACNA1I, ARMC9,
SYPL1, RSL24D1, RBMS2, FOXL2, HSPH1, ISG20L2, LRFN2, C3orf36, ZDHHC24, XK, PML, FHIP1B, SUPT5H, SCNN1D, POLN, MME, SORD, ALG1L1P, ZBTB17, CLMB, SPATA7, CCDC106, SYT14, IL18, ZNF32,
ATP2A1, CCDC174, INTS2, MDH1, LOC112694756, OCIAD1, DIPK2A, PBK, EFHD2, ANAPC7, C8orf33, FBXO7, TMEM129, ACSL6, UBTF, C21orf58, RNF170, ZNF281, DCAF15, ATP5PB, CDC26, VSTM2L, DRC3, CCDC80, PAH,
ZNF397, RSAD2, EMP2, CYP4F11, RTEL1, KCNC3, ZBTB39, EMC9, MICU3, WDR41, RETSAT, EXOC1, AP2A2, TTBK2, EFNA3, BST2, CARM1, TLE3, SCAP, PWP1, CEP15, RIN1, CMTM6, ISM2, SNTN,
TGFB1, HS1BP3, CENPS, ZNF354C, UGT2B10, RNF38, PSMC3, VAMP7, CLN3, FLYWCH1, EML4, SMIM20, VDAC3, ARRDC2, TSPO, RPS8, MRPS12, PCTP, LY6H, ATF3, TXN, POFUT4, KDM4B, CSNK1A1, TMEM40,
NUP210, TOMM22, LAMTOR1, LCA5L, COLEC11, TMEM54, IFIH1, GALNT12, OSCP1, VRK3, MNAT1, BAHCC1, XPO5, ZNF776, WDFY1, IFT56, JADE2, PLCD1, PPIE, C7orf57, UBE2L3, ABCC5, RHCE, VTN, ZNF69,
ZNF853, CELF1, FBXO16, CEP55, SFT2D1, VAMP3, ADISSP, ASRGL1, KREMEN2, EIF2AK4, MAK16, LRP3, RPGRIP1L, CSF1, C14orf180, SAP30L, ITK, POLR2A, OPRK1, KLHL9, SAR1B, ANAPC5, LYPLAL1, TRIO, ATP5F1E,
GCC1, MYO18A, MOB4, CACTIN, RP2, SECTM1, POTEF, CD320, CCPG1, RNF115, MRPS10, HYCC1, CSNK2A2, MED29, LRRC4C, RNPS1, CALM1, NKX6-2, QSOX1, MGMT, ATP5PO, WRAP73, APOBEC3B, RARA, ETV3,
TUBB4A, IL1R1, MIB1, TYK2, PCGF3, B3GALNT1, RTL10, AQP3, NRBF2, TARS3, CLDN16, PRR3, SMAD5, ATP5MC2, MIDEAS, H2AC21, RASSF3, CCDC8, MASTL, ARL8A, ITGA3, PCDHB3, SUOX, MGAT5, ABHD11,
SLC25A10, PSMA2, KRT10-AS1, HDAC9, C16orf95, KDELR1, FKBP15, VHL, THNSL1, ATP5F1C, AGPS, RELB, SYS1-DBNDD2, RSAD1, DGCR8, SLC35D4, ZNF678, BMS1, DENND10, RWDD3, PLD3, SGCE, MPI, RNF40, RRN3,
RBM14, HMGCS1, SSR4, MEF2D, SWAP70, CIMIP2C, CWC25, ZNF431, THBD, ZNF577, WWP1, PANX1, AARSD1, RNF227, RNF8, SLC6A12, BTNL9, GLB1L, ANKH, SH2D6, LUC7L3, NUP153, NEDD1, TCTN2, SYCP2L,
CALCRL, MTHFD1L, MYO1C, MTTP, MED13L, CD72, JSRP1, SLC25A15, SACK1G, LOXL4, SPMIP6, IER3, PTPRD, TMEM139, RIBC2, TIGD2, EEF1AKMT2, ZNF512B, CFAP418, COPS8, PWWP3A, ELOVL5, CRLF3, SLF2, PTBP1,
ALDH16A1, FDX1, PRDM1, ZXDC, SCYL3, PRPF39, IRF7, BRSK1, ACOT13, FGF2, FGFR4, PIAS2, CREBL2, SLC2A1, STX3, APC2, CENPO, TMSB10, RPL26, MYL11, DNAJC27, NAA40, PARP3, TSPAN7, RBM10,
TSPYL4, BMP7, CLASRP, CBFA2T3, INSRR, ERLIN2, CLCNKA, USP37, ABCC1, DCTPP1, CCL25, BAD, RBM8A, ZSCAN32, PRSS38, COG8, PSME3, IFT88, FAAP24, ARHGAP33, KLHL26, AUH, ZFHX2, HSD11B2, GLB1,
DUSP23, PIK3R2, CRACD, IL21R, IBTK, TMEM37, ADPGK, AFG1L, COX19, DEMA1, RPS2, PICALM, PDPR, UPK3B, POLR3A, CXCL17, MCM4, TRIM56, EXOSC4, ZNF251, PRAME, ANKRD13A, PSPH, TBL3, C4orf33,
CCDC89, DST, BCCIP, TAF12, EIF4G2, CHAF1B, PRKCD, FMO5, MAMDC4, MCUR1, MRPL27, CLSTN3, DMPK, CAPS2, IMPACT, TRMT1, PPP1R12C, ZNF497, SEC23IP, RARG, POF1B, FCER2, AUNIP, CWC15, ACYP1,
RHOBTB2, TAF2, ZNF738, ARRB2, FSCN1, VPS29, UBE2F, SERTAD2, TRIM62, COG2, RBM45, ATPSCKMT, DNAJB2, SCN3A, CSTF2, MOK, ATP5F1A, SFT2D2, DCP1A, GPAT4, ECSIT, TGFB1I1, HES1, AGO4, CBLC,
NPHP3, FBXL13, ZMAT3, MATN1, PON3, C9, AP3D1, OST4, PPME1, ATF7, BSG, AKIRIN1, TLNRD1, INSM2, EIF4E2, DPY19L1, ZNF226, SLC44A1, GET4, CDC27, ANKRD18A, SPECC1, STIMATE, RBBP8NL, PACS1,
PPP4R4, LARS2, TADA3, CCDC184, MANBAL, SUCNR1, CFAP58, ZNF683, ZNF517, RPP30, XAF1, CUL9, KATNIP, GADD45G, FSAF1, ACAP1, CAPRIN2, CERCAM, CCDC51, ZNF829, TIMM22, ZBTB21, EMC7, MBD3, GPCPD1,
CYP20A1, BACH1, PPP1R7, TMED9, ISCA1, CA2, IL10RA, ATAD2, KCTD20, SUGCT, METTL4, CRYGN, ZCCHC17, ACTB, CASKIN2, EXTL3, PCIF1, SOCS1, NDUFS2, NGDN, PCK2, TCIRG1, HIF1A, CCDC124, PCED1B,
GPHRA, NLRP12, ZNF383, G6PC3, ZNF506, RNF169, PEX3, POLDIP3, BRI3BP, CAMKMT, ZC3H12C, EDEM2, GNAL, CREM, SEMA7A, FBXO2, THAP4, BDKRB2, SCAF1, TBXA2R, RPS29, RAD54L, GAPDHS, TMEM70, KDM3B,
CENPP, ARLN, SRRM2, RPS6KC1, MTFMT, KMT5A, CLCC1, TFF3, TIMM17A, PSMB3, PAGE5, TSLIG3B, PPP1R12A, IFT70B, ARHGAP22, DHX8, MLX, COLGALT2, GOLM2, NKIRAS1, FLNC, AARS1, LRIF1, SDF2L1, HDAC11,
ZNF620, NSUN5, TMEM106B, CENPT, GDPD5, TTLL12, LTAP1, COPZ1, MNMIP1, ZNF562, PIGF, ANXA11, REPS1, WBP4, ZNF66, CDKL3, MICOS10-NBL1, USP35, TSPAN14, NKAIN1, LSM14B, SLC25A3, FSD1, SSC4D, PDGFB,
ARVCF, E2F4, TMEM126A, PYGO2, IGFBP1, SLC60A2, VPS16, RPS23, CBR1, IPO5, ASL, C6orf141, PLBD2, ADRM1, PRSS16, ZCCHC7, MOGAT1, TOR2A, TARS1, TRIM27, DENND6A, SEC31B, TGFBR3L, CACNA1A, MRPS31,
CEP19, POT1, ARL4A, NBPF1, TRIM61, RBM20, RNF168, ALDH1A2, HNRNPDL, HEY1, DIP2A, CA7, SMYD3, ZDHHC18, C17orf67, NOAZFP, PRRG1, ZZEF1, POR, GNL2, CTU1, XRCC6, ZNF565, PARP4, TXNIP,
RNASEK, ASB13, LHX6, METTL21A, PRADC1, RFT1, SPIN3, MAVS, KIAA0825, CFAP36, CDC42BPG, ZFR, ZNF540, PITRM1, CTNND1, TCEA2, GALNT18, TPP1, BAG6, RGL2, ATG9B, EARS2, KIF13A, IFRD2, TMEM25,
GRK4, CIMAP1B, MPHOSPH10, PLIN3, CUEDC2, ING4, APOBEC3H, SHLD2, BCAS1, BYSL, THEM5, MAPK8IP1, SKA2, ADGRF3, PEDS1-UBE2V1, MCM9, PLEK2, FKRP, IRF2BP1, CCDC9, RABL2A, TSPAN19, ZDHHC1, CRADD, MCM3AP,
ZNF567, FEN1, RTN4, PPP1R35, AASDHPPT, FOXK1, GRWD1, RINT1, ASPM, MYADM, WNK4, ASIC3, PTMA, ZNF675, BRCC3, SLX4IP, DLX6, NHLRC3, METTL2A, GCSH, CCDC32, TENT5B, EXOSC5, HBP1, CDIN1,
TRAPPC11, ARID1A, NPHP1, FHL2, ERGIC1, FAM186A, SDC2, TFIP11, SPG11, ADGRA3, KLB, MCOLN1, SARAF, CGRRF1, INHA, POLR3E, TANC2, AGO2, HNRNPA3, UBE3A, TMTC3, LRP12, KIF20A, ARSB, VAV1,
SNRNP48, CTSV, MROH8, AKR1D1, JMJD6, TM7SF3, GNA12, GPR19, SPOP, HMGN5, PPP4R1, THOP1, P3H2, FZD5, ZNF668, MFAP1, PPEF1, AOPEP, EXOSC8, ZNF337, SETD2, PSMC6, TMEM91, ENOX2, CITED1,
SP6, ADAM8, STARD3NL, COIL, MCM2, RSPH4A, MADCAM1, PFKFB2, RAD50, NAA10, AVPR1B, PHLDB2, ACAT2, FBXL8, CCNP, TMEM131, ATP13A2, IGHE, VPS53, DLL4, TBC1D23, TSC22D2, ADAM22, ZSWIM6, NAA30,
TAOK3, NUDT13, RSU1, POLK, TEX11, NEMF, RHNO1, MKNK1, LYSMD4, CRIPT, ZNF846, ZNF563, FGF9, S100A16, LHFPL5, GABARAPL1, ENOX1, C19orf12, ZMYM2, TMED7, IDNK, TMLHE, FANCB, ATIC, NCAPG2,
IRAK4, DMTF1, CCDC77, TCERG1, RPL14, CNTRL, NF1, RBM48, CDC37, CADPS, CHIC2, FAHD2A, JUND, CELA2B, LARP4B, PPWD1, LIG3, FANCI, ATP6V1G1, TM7SF2, TPRKB, RAP1GAP, ZNF395, ERC1, PIPOX,
TPST1, PEX1, STOX1, MT1G, SND1, ZNF326, CHCHD7, ZC4H2, MARCHF7, CATSPERD, ATG16L1, SPRED1, CCDC85C, PDSS1, PAAT, RCC1, TOMM6, ZNF586, USP53, NAA16, SEC23B, GRIN2C, RAB43, SYT7, KIF17,
CCER1, PTRHD1, MAGI3, GLMP, ZAR1L, PMS1, CA13, NDUFV1, GSX1, LUZP1, SSTR5, INVS, TRIM28, THOC1, PSMA6, BCL2L12, SLC12A4, IGF2BP2, RAD9B, SQLE, COPB2, DHRS7B, DCAF5, FIP1L1, C22orf39,
SFTPA2, TANGO2, STAU1, XRN1, CYP2U1, SPPL2B, MIEN1, UVRAG, MAT2A, EPS8L3, CEP57L1, SLC39A10, SLC12A6, CSNK1G3, CTBS, ESRRA, TMEM80, FBXL17, GPR146, ZNF10, AMZ2, TAF5L, SERPINB9, ZBED8L, PLEKHA3,
BZW1, TAFA2, AHSA1, KHDRBS1, NSA2, P2RX6, CNEP1R1, RELT, SUGP2, MAP1LC3B, RAB5IF, FAM81A, OR13G1, ZNF195, RHOG, MAN1A1, TMEM141, PPARGC1A, SNAPIN, CDC25A, ZC3H18, MINDY4, ZFP36L1, CHTF8, EFCAB6,
DLX5, ITGA1, SNX27, APOE, SLC7A7, SNW1, ZRSR2, IL4I1, PEBP4, TTF1, TMEM147, PHKA2, SLC35B4, HAPLN3, CYB561A3, RPUSD4, PRR23C, BTBD8, RNF130, RAB11B, CSF3R, PEX39, SORBS1, FCMR, SLC12A2,
TAF9, B4GALT6, SMIM10L1, DDX50, KIAA1958, MAU2, RELN, CHORDC1, HJURP, UQCC2, TIPIN, TAL1, SLC16A9, EFNA5, DDX59, NBDY, DEF8, DAZAP1, ALDH1L1, FNDC3B, UBAC1, TMSB4X, GINS4, MINAR1, EML3,
RFX7, ZFYVE9, INTS3, UGDH, CFDP1, INTS10, PNMA6E, ARV1, PPP4C, TSNAX-DISC1, PPP1R14C, PIGV, RNF11, C12orf57, TMEFF1, TRAM2, KAZALD1, SDCCAG8, EIF2B3, NAP1L6P, CSK, DNAJC3, ZNF470, SOX11, SPRED2,
C3orf18, PM20D2, DUSP28, E2F5, MMP16, PTPRM, KCNE2, NT5C2, NADK2, GTF2I, POLR3G, CA4, FBL, SEPTIN2, OAS2, MIX23, C8orf88, RAP1B, ZNF571, YJU2B, GPR180, KCTD15, SRP54, ZSWIM3, ZNF793,
HMGN3, RDH13, SLC36A1, EIF4EBP1, CEP164, C1orf232, IGLV1-47, WASF1, CEP44, CALD1, ANTKMT, VWA8, ESAM, STAMBP, CXorf38, TRIR, B4GAT1, ELP2, SENP7, TWSG1, GPAA1, PATZ1, BCL2L11, F8, MAPK8,
ASPSCR1, NRTN, GPR158, VSIG10, TMEM240, ZCCHC9, PMEPA1, GABARAPL2, H1-4, DDHD1, NMRK1, MCU, ALG5, NTSR1, TMPRSS11F, XRCC4, ROR1, PUS10, NFKBIA, C7orf25, NDUFAF1, CNOT11, APH1A, TRAPPC4, BTBD7,
COG5, PRSS35, RASA3, SEC11C, KRT80, CSRNP1, WBP1L, CFAP298, TEAD2, APEH, TTC7A, JDP2, PCNX1, ZMYM1, ZNF768, HNRNPL, GLCE, CHKB, RALGAPA1, TMEM168, FANCC, NEBL, STAM2, TSPAN32, C3orf49,
ZSCAN9, FHAD1, H2AC7, CORO1C, MAPK14, HABP4, BFSP1, PIGM, PLEKHG2, ARFIP2, FXYD7, SLC23A1, ZNF513, TIPE1, CLIC3, WDR17, HUS1, SLC16A3, C22orf46P, NDUFC2-KCTD14, ZNF789, CCDC148, SLC2A13, MACROH2A1, SAP30BP,
BOLA1, USP51, ANKMY2, UGGT1, KBTBD7, ZNF280A, TCHHL1, IMMP2L, PDGFRA, GCN1, GNPAT, DNAJC11, OTOG, ADD1, MFAP3, VTCN1, ABT1, GJC3, AVPI1, HAAO, AHSA2P, ADAT1, GPN1, LAMB2, RAP2A,
ZNF519, HCN3, ZNF19, TRPC1, TPT1, TOMM34, FBRS, FAM187A, GGCX, MSANTD3, HBEGF, DEK, ARPC1A, APOLD1, ME2, MRPL57, ABCA4, TAS1R3, SLC27A2, TGM2, CBLL1, DCTN4, EXO1, CYB561, MST1,
HOXC10, GDF1, UTP20, ATAD1, TSLIG3C, VCPIP1, NUDCD1, ADGRB1, PEAK3, FOXN3, APPL1, LETMD1, SCP2, PALM3, SETDB1, WRNIP1, TUFT1, ITPRID2, NEU4, MAGIX, MTLN, UBA1, RBM25, SPTAN1, MYLK,
TMEM128, GDPGP1, ACBD5, STX1B, DESI2, RNASE4, KCNH8, AGXT, ELAVL3, ZNRD2, IKZF3, PPP6R3, WDR37, GSDMC, TM9SF1, PSMC2, C2CD3, LENG8, ERCC6, SLC25A33, MDH1B, SCAMP3, NKRF, AKR1C3, RIF1,
WDR18, ACVR1C, NEFH, SLCO1A2, USF3, TRANK1, TIMM44, BTRC, TMX3, PAQR5, TTLL7, IFRD1, WDR47, SERPINA11, CYB5R4, BCR, SLC35A5, CRISP3, RAB3GAP1, CAMLG, MAF1, DSCC1, ST8SIA4, FECH, RRAGC,
ASPH, POP7, MAEA, COPS6, NTPCR, ABCE1, FAM13B, MINDY1, NATD1, SLC2A4, PKP3, MRPL50, ICE1, CTNND2, TMEM140, TMEM42, MSANTD2, COMMD6, RGL1, GATAD2B, SELENOW, MELTF, CCDC146, ANAPC10, WDR1,
QTRT1, PPP4R2, DUS1L, MAPKAPK3, CHKA, THAP1, CSGALNACT1, TEF, DHX36, COX7C, POLG2, CBLN3, KIAA1328, CTTN, EFCAB11, SHARPIN, APBB3, GGA1, TSTD2, ZBTB40, GSPT2, EDN1, GNAT2, PARP8, TADA1,
MKRN2, COX10, SPIN4, MAST2, GLRX3, TIGD4, UMAD1, CPSF3, TRAF6, BMP2K, TOR4A, TMEM14B, SLC8B1, TTI2, MTMR9, COX15, OXCT1, RIOX1, NR4A3, TRIM69, VTI1A, TP53, ELAVL1, TSGA10, CD151,
GLI1, TDRD3, ANKRD12, TTC9B, SNRPD2, RRS1, NCF4, GMEB2, TMEM253, GGN, TMEM263, CRTC2, POLR2D, DCUN1D3, MFF, SMCR8, SPPL2A, NFRKB, XYLT2, WNT1, NIPAL2, F11R, GTF3C5, STEAP3, GNB4,
FEM1C, AIFM1, ENGASE, ZNF878, DEFB123, SERPINB1, KPNA3, NIBAN1, TCTN3, GTPBP10, COMMD10, AGR3, PCNP, ARL5B, TTC5, PPIL4, RNF145, MAP4K1, NPR1, WDR75, ATP23, ZMAT1, ZNF354B, SSR3, HPS6,
ID1, VCP, IDI1, WBP1, DRAP1, CSTPP1, GAN, MTFP1, PRKCE, OFD1, C1D, RND3, HECTD4, DHX38, ATL2, CUL2, H2AC1, NSRP1, SNRPE, SFN, SPATS2L, MFSD1, NUDT8, TLCD1, WNT2B,
SARDH, TBC1D22B, FGF1, SAMD4B, PRR7, STK31, TNFSF9, ERCC6L, ENTPD6, MCFD2, GFOD1, KLF10, LTBP2, SLC39A14, TRIM32, GMIP, KDF1, KCTD3, TPRN, MTMR11, CHST15, ADM2, HLTF, CCAR2, GFI1B,
OCLN, CDC5L, HRH3, NHP2, ZNF502, CYRIB, PLAGL2, WIPI1, COPG1, DNAJC7, LRRC58, CD47, METTL22, MPHOSPH9, RPL36A, POLR2J, FOXH1, MDN1, DOCK6, FRAT2, PLEC, GPATCH3, TRAPPC3, SH2B3, ACER3,
CASKIN1, STARD3, INPP5D, HOXC9, SLC35G2, ATP6V0D1, SHISA8, PHF12, BUB1, PRKRIP1, C17orf100, NACA2, ATAD2B, YTHDC2, LMTK3, CTR9, NUTM1, BCAS3, UBE2Z, SERPINB8, MECR, TENM3, FGFR1, NR4A1, FN3KRP,
THAP7, HSD3B7, GALNT10, SP140L, TAL2, TSHZ1, ISLR2, AK1, ADCYAP1, EFNA4, COX8A, USP48, CYP46A1, BIRC2, USP22, IST1, LNPK, CSGALNACT2, SUN2, ZNF260, ZRANB2, GVQW3, GALT, SMIM30, DPY19L3,
PIERCE2, ITPKC, PRUNE2, EIF5A, HRAS, AKAP13, H2BC21, ATR, FAM218A, KHNYN, GMDS, AMPD3, GOLGA8B, C12orf56, MORN5, MLXIPL, ZNF697, RGN, UBL5, EDN3, SRP72, CNN2, WDR54, TERF2, RBIS,
FRY, TCF25, ZNF773, ATP8B3, PABPC4, FAM184A, STARD6, ARHGEF18, PPM1F, STT3A, TMEM222, LTN1, SEC61G, TTC17, NAMPT, SURF2, MSX1, DDX19A, CETN3, PHKB, SLC25A6, EFL1, JMJD7, BSN, GCC2,
CIB2, DOLK, SELENOS, ZNF607, UBE2A, SIRT5, KATNB1, TTC9C, CYP3A43, CHD2, MAF, SGF29, ZFAND6, GBA1, KLHL32, KTI12, KCNH1, SLC38A2, F12, MRPL16, DALRD3, RCC2, IER3IP1, PGBD5, KHDC4,
NCDN, UBE2D4, IRAK2, UGP2, RLN3, CYB5D1, AGBL5, ZNF701, LARP4, ZSCAN18, CDH24, DNAI3, NR4A2, ASXL2, SDCBP, CLEC19A, SNRPD1, KBTBD6, TGIF2-RAB5IF, RMP64, TIMM29, NRF1, PNRC2, FAM110A, ZNF185,
SPATA24, BANP, GNG3, ZNF599, ATXN2L, MARCHF9, ATG9A, CDC40, TMPRSS4, LEMD2, C2orf72, H2BC4, DSE, ZCCHC14, PSMA4, PGBD3, C2, SAYSD1, ZNF574, ANO10, PLIN5, DNAAF6, AP5S1, AP3S2, LGMN,
KMT2C, LSM14A, AOX1, ZDHHC6, NOX5, SH3BP5L, FBRSL1, BRPF1, SIX2, FAAP100, TM4SF4, EYA3, LEPR, VPS35L, RBMX2, SPEN, ACTR3B, ZNF837, RGS9BP, PPP2R1A, PSMD10, TYW3, PATJ, HILPDA, PTGER2,
USH1G, ALG11, TRAV26-2, CALML5, KCNJ4, MTERF4, LIN7B, SUPT4H1, TRAFD1, RBBP9, ELOC, REXO1, CAB39, TRMT1L, ALDH5A1, LGALS7, TIMP2, L3MBTL1, VPS9D1, PRKAR1A, TYMS, DNAJC5, SUPT20H, TRIM5, RPE,
ITFG2, TMEM79, SULF2, POLE3, FAXDC2, GLTP, USP46, CEBPZOS, SKAP2, CHP2, DRC5, TTC8, APOC4, KCNJ6, COMMD9, TAX1BP1, NFKB2, ZMIZ1, GZF1, SH2B2, MAGOHB, NFATC3, NIFK, TAF8, TMEM183A,
EIF3L, PLIN4, INTS5, CCDC28A, SSBP2, SDHA, RWDD1, FAM181B, MTHFD1, CLNS1A, ADAM17, ILF2, SLC25A16, UBE2O, MAPRE2, PYCR3, ABR, MAP4K4, SRGN, ZNF229, EIF4H, QNG1, BABAM1, NEK1, C12orf43,
CHUK, E2F8, ARFGAP3, RPP25L, KCND2, NCBP3, ZNF461, RWDD4, TIPARP, AFDN, NECAB1, ANKRD34A, LEPROT, STEAP2, HSDL1, HAUS1, CMYA5, ZNF423, FSD1L, PPFIA1, NOL3, FBXW4, PPP1R13B, RSPH6A, MUC20,
ZNF20, MBD3L1, SCGB1D2, POU4F2, SOCS7, ACSL1, TRMT61B, GTPBP4, IRAK1BP1, LLPH, PER3, MPDZ, SYF2, CDC20, TBX3, FUT9, LRRC47, NUCB1, DCAF8, TNFRSF18, RDH14, TBCE, FGGY
